Compound: norepinephrine
Species: Rattus norvegicus
Database: DrugCentral

Targets (10):
- Adra1d (adrenoceptor alpha 1D): pKi 6.41; gpcr
- Adrb1 (adrenoceptor beta 1): pKi 6.9; gpcr
- Adra2a (adrenoceptor alpha 2A): pKi 8.32; gpcr
- Adrb3 (adrenoceptor beta 3): pIC50 6; gpcr
- Oprm1 (opioid receptor, mu 1): pKi 4.85; gpcr
- Adra1b (adrenoceptor alpha 1B): pKi 6.41; gpcr
- Adra1a (adrenoceptor alpha 1A): pKi 6.41; gpcr
- Adra2b (adrenoceptor alpha 2B): pKi 7.11; gpcr
- Adra2c (adrenoceptor alpha 2C): pKi 8.32; gpcr
- Adrb2 (adrenoceptor beta 2): pKi 5.38; gpcr
